brachydactyly type D
Homo sapiens, Rat Genome Database disease ontology annotations

A brachydactyly characterized by short and broad terminal phalanges of the thumbs and big toes that has material basis in mutation in the HOXD13 gene on chromosome 2q31.1.

Identifier: DOID:0110971
Synonyms: BDD; stub thumb
Parent terms: is a brachydactyly; is a autosomal dominant disease
Evidence codes: EXP inferred from experiment; IAGP association of genotype and phenotype

Genes annotated directly (1):
- HOXD13 (homeobox D13): EXP from CTD PMID:24239177; IAGP from OMIM; IAGP from ClinVar PMID:12649808; 3 more
